Organism: Homo sapiens
Source: miEAA, miRPathDB GO Molecular function mature

microRNAs (4):
- hsa-let-7b-5p
- hsa-miR-100-5p
- hsa-miR-16-5p
- hsa-miR-652-3p

microRNA set: tRNA binding
